Organism: Sus scrofa
Source: Gene Ontology annotations
Aspect: molecular function
Evidence codes: IBA biological aspect of ancestor; IEA electronic annotation

Genes annotated directly (3):
- ENPP3 (ectonucleotide pyrophosphatase/phosphodiesterase 3): enables, IEA
- ENPP4 (ectonucleotide pyrophosphatase/phosphodiesterase 4): enables, IEA; IBA
- FHIT (fragile histidine triad diadenosine triphosphatase): enables, IEA

GO term: bis(5'-adenosyl)-triphosphatase activity
Catalysis of the reaction: P(1),P(3)-bis(5'-adenosyl) triphosphate + H2O = ADP + AMP + 2 H+.
Identifier: GO:0047710
Parent terms: is a pyrophosphatase activity
